Organism: Homo sapiens
Source: DisGeNET, all sources
Class: Neoplastic Process

Score 0.3 or more (128):
ACHE, ACY1, ALAD, ALDH1A1, ALK, ALOX5, ALOX12B, ANXA4, APAF1, BIRC5, APRT, BCHE, CAPG, CASP2, SCARB1, CNN2, CRABP1, CRYAB, CTSB, CTSD, DAPK1, EEF2, EPAS1, ERBB2, FLT1,
MTOR, GJB1, GRB7, GSTM1, GSTP1, GSTT1, HARS1, HSPA9, HSPB1, HSPD1, IFNA2, IL4R, IL6, IL6R, IL13, KCNMA1, KRT7, KRT8, KRT32, L1CAM, LDHB, M6PR, MET, MITF, MUC4,
NF2, OGG1, PEBP1, PAK1, PDHB, PGK1, PIK3CA, POMC, PRCC, PTEN, PTGS2, PVALB, RELA, RYR1, SFRP2, SLC2A1, SLC5A3, SOD2, ELOC, HNF1A, HNF1B, TFE3, TGM2, TP53, TSC1,
VHL, MLLT10, KDM5C, BAP1, TAGLN2, UNC5C, CRADD, TNFSF10, FPGT, INPP4B, RPL14, ADIPOQ, ZNF536, KEAP1, CUL7, NDRG1, CPQ, BTG3, AKAP13, RNF139, PDXDC1, SYNE2, PRAME, YIPF3, PNKD,
SETD2, SHANK1, LRP1B, TET2, PBRM1, PIDD1, AP5M1, FMN2, SPTBN4, AHNAK, BIRC7, LMAN2L, CARD11, SLC49A4, NAV3, ZNF765, NLRP12, ZNF804A, CSMD3, LRRK2, ASB15, DNHD1, FAAH2, FLCN, OR4C13,
VMO1, MSGN1, FAM111B

Score below 0.1, mostly text-mined (6):
- MDM2 (MDM2 proto-oncogene)
- PDCD1 (programmed cell death 1)
- STAT6 (signal transducer and activator of transcription 6)
- VIM (vimentin)
- PAX8 (paired box 8)
- CD274 (CD274 molecule)

Disease: Sarcomatoid Renal Cell Carcinoma
UMLS: C1266043
